Organism: Homo sapiens
Source: Harmonizome dataset PFOCR Pathway Figure Associations 2024
Set type: pathway
Association: protein-pathway associations extracted from figures in published literature
Measurement: association by literature curation

Genes (14):
ACADVL, ATF5, GNB1, GNG3, IL24, INSIG1, INSIG2, LTB4R, METAP2, PLD2, PPP1R15A, PVALB, SHC2, SLK

Gene list: PMC2390572__F10
MCF10A Pathway 2 affected by TFIIS knockdown (Pathway Figure Optical Character Recognition, )
Study: PMC2390572
Link: https://pfocr.wikipathways.org/figures/PMC2390572__F10.html
